Gene set: Lhermitte-Duclos disease
Species: Homo sapiens
Database: Enrichr library Rare Diseases GeneRIF ARCHS4 Predictions
Set type: genes associated with a disease
Resource: https://www.ncbi.nlm.nih.gov/gene/about-generif

Genes (200):
ABL1, ACACA, ACIN1, ADAR, AFF4, ALYREF, AMBRA1, ANAPC2, ANKRD17, ANKRD52, AP1G1, AP3D1, APH1A, ARHGAP35, ARHGEF11, ARID1A, ATXN1L, BAG6, BCL9L, BLTP2, CAD, CARM1, CCAR2, CCDC85C, CDC42BPB,
CENPB, CHD4, CIC, CKAP5, CLTC, CLUH, CNOT1, CREBBP, CSDE1, CYFIP1, DDB1, DDX17, DHX37, DIDO1, DLST, DVL3, DYNC1H1, ECPAS, EEF2, EIF3B, EIF4B, EIF4G1, EP300, EP400, EPHB4,
FAM120A, FAM168B, FBXL14, FBXL19, FGFRL1, FLII, FLNA, FOXK1, GANAB, GATAD2A, GBF1, GCN1, GTF2I, GTF3C1, HCFC1, HDLBP, HECTD4, HERC2, HMGXB3, HNRNPL, HNRNPU, HNRNPUL1, HTT, HUWE1, IGF2R,
ILF3, INCENP, INPPL1, INTS1, KDM2A, KDM3B, KDM5C, KHSRP, KMT2D, KPNB1, LARP1, LMNB1, LMNB2, MAML1, MARK2, MAVS, MAZ, MCM3AP, MED13, MED13L, MPRIP, MTCL2, MTOR, MYBBP1A, MYH9,
NACC1, NCOA3, NCOR2, NDST1, NOP9, NOTCH2, NPLOC4, NSD1, NSD2, NUMA1, NUP153, NUP205, OSBP, PANK3, PCNT, PCNX3, PHRF1, PIEZO1, PIP5K1A, PKD1P1, PLCG1, PLXNB2, POLE, POLR2A, PRKDC,
PRPF8, PRR12, PRRC2A, PRRC2B, PTBP1, PTPRS, RAB35, RAD23B, RAI1, RALGAPB, RAPGEF1, RBM15B, RNF169, RP11-958N24.1, SBF1, SCAF1, SCRIB, SEC16A, SENP3, SEPTIN9, SETD1B, SETD7, SF3B3, SKI, SLC4A2,
SMARCD1, SMARCD2, SMCR8, SMG5, SNRNP200, SP1, SPINDOC, SRCAP, SRF, SRRM2, STRN4, SUPT6H, SYMPK, TAOK2, TASOR2, TBC1D9B, TCF20, TCF3, TJP1, TMEM63B, TRAPPC10, TRIM28, TRIO, TRIP12, TRRAP,
U2AF2, UBA1, UBAP2L, UBE2Z, UBE3C, UBR4, UBR5, UBTF, UGGT1, ULK1, UPF1, USP19, USP22, USP24, USP32, WDFY3, WDR26, WNK1, YLPM1, ZC3H7B, ZDHHC5, ZNF217, ZNF592, ZNF609, ZSWIM8
